# MEDNIK syndrome

Organism: Homo sapiens
Source: Alliance of Genome Resources disease annotations
Evidence codes: IAGP association of genotype and phenotype

A syndrome characterized by mental retardation, enteropathy, deafness, peripheral neuropathy, ichthyosis, and keratoderma. It is cause by homozygous mutation in the AP1S1 gene on chromosome 7q22.

Associated genes (1):
- AP1S1 (adaptor related protein complex 1 subunit sigma 1): implicated, IAGP PMID:19057675; IAGP

Identifier: DOID:0060483
Synonyms: AP1S1-RELATED CONDITION; EKV3; erythrokeratodermia variabilis 3; erythrokeratodermia variabilis, Kamouraska type; impaired intellectual development, enteropathy, deafness, peripheral neuropathy, ichthyosis, and keratoderma; MEDNIK
Parent terms: is a erythrokeratodermia variabilis; is a syndrome
